microRNA set: thyrotropin-releasing hormone receptor binding (GO:0031531)
Species: Homo sapiens
Database: miEAA, GO Annotations indirect mature

microRNAs (30):
- hsa-miR-1180-5p
- hsa-miR-122-5p
- hsa-miR-1229-3p
- hsa-miR-125a-3p
- hsa-miR-1266-5p
- hsa-miR-148b-3p
- hsa-miR-1915-3p
- hsa-miR-193b-3p
- hsa-miR-3185
- hsa-miR-324-5p
- hsa-miR-3664-3p
- hsa-miR-3934-5p
- hsa-miR-4476
- hsa-miR-4518
- hsa-miR-4533
- hsa-miR-484
- hsa-miR-6764-5p
- hsa-miR-6795-3p
- hsa-miR-6825-5p
- hsa-miR-6826-3p
- hsa-miR-6876-5p
- hsa-miR-6887-3p
- hsa-miR-7106-5p
- hsa-miR-7111-5p
- hsa-miR-7114-3p
- hsa-miR-764
- hsa-miR-766-5p
- hsa-miR-7973
- hsa-miR-877-3p
- hsa-miR-942-5p
